# Sec7 family

Organism: Homo sapiens
Source: HGNC gene groups

References: PMID:31141460.

Members (2):
- GBF1 (golgi brefeldin A resistant guanine nucleotide exchange factor 1)
- FBXO8 (F-box protein 8)

Further genes annotated to more specific terms (14):
PSD3, ARFGEF1, ARFGEF3, ARFGEF2, CYTH3, PSD, PSD2, CYTH2, IQSEC3, CYTH4, PSD4, IQSEC1, IQSEC2, CYTH1

Identifier: HGNC group 1945
Child terms with annotated genes: IQSEC ARFGEF family (IQSEC) (3); Cytohesins (CYTH) (4); ArfGEF family (ARFGEF) (3); Pleckstrin and Sec7 domain containing (PSD) (4)
